REXO4 (RNA exonuclease 4)
Homo sapiens, ChEA3 tissue library, circulatory

Content: genes co-expressed with the factor in samples of this tissue

Co-expressed genes (300):
GTF2F1, CDC37, ZNF768, ESS2, DDRGK1, SGTA, TAB1, SLX9, SART1, SIRT6, ZNF653, TMEM115, PARS2, PHF23, ABCF3, TRIP6, CTB-50L17.10, SPINDOC, RNF25, FARSA, XAB2, RAB5C, SUPT5H, TPRN, TRMT1,
PEX14, FKBPL, MAEA, MEN1, STUB1, ZNF777, RHBDD3, ZNF598, DOLPP1, STRN4, CDC34, RAB35, DCAF15, HGS, CCDC71, GTF2H4, PSMD3, NFKBIL1, ZNF319, CLPP, PREB, RBCK1, MUL1, CACTIN, RNF31,
MAP2K2, COPE, CHMP6, CCDC137, ST3GAL3, ZNF282, RNF40, ZNF512B, DNAJB12, PPP6R1, CPTP, MAP7D1, ARL8A, UBE2J2, GNB2, MTCH1, DAPK3, NAPA, COASY, ADPRS, NDOR1, RBM42, ZNF205, BORCS8-MEF2B, RP11-343C2.11,
GIPC1, FDX2, TMCO4, MED16, DHX16, ASB6, PPCDC, RPL19, BAHD1, IRF2BP1, UCK1, PTDSS2, NADK, ATXN7L3, PGAP6, KLF16, SIRT4, ZNF628, APBB1, GFER, GPS1, AAMP, GPR108, PYCR2, ASCC2,
XKR8, SDF4, INTS5, GRINA, PLEKHM2, MAPK7, ASMTL, SCAF1, B3GALT6, TICAM1, KTI12, VPS37C, CLPTM1, SHARPIN, ZNF696, POLR2E, TBKBP1, KCTD17, THAP4, OVCA2, GET3, TACO1, STARD3, EIF3G, MBD1,
NECTIN2, ELAC2, HSF1, CCDC124, LRSAM1, ZNHIT2, STX5, SH3GL1, TRIP10, GORASP1, VPS37D, CEP170B, MYDGF, DDX49, PEX10, FAM53A, FKBP8, SHKBP1, WDR25, ARF1, ATG4B, RITA1, TOLLIP, TMEM222, CLTA,
ST6GALNAC4, METTL25B, VPS9D1, ARHGDIA, ZYX, SCYL1, HGH1, RABGGTA, EEFSEC, SHISA5, ZNF837, ZBTB45, SPATC1L, MICALL1, GPR137, COMT, MCAT, SIRT3, B4GALT2, SRRM5, RELA, FRS3, OTUD5, BCAT2, MRPL4,
R3HDM4, NELFB, DAXX, DOHH, SLC4A2, U2AF2, WDR24, SOX15, SLC61A1, ANAPC2, MAP1S, SENP3, NAXD, TBC1D13, IKBKG, TTLL11, MRPL38, FADD, MLST8, C1orf35, TPD52L2, NMT1, EHD1, ZNF524, TSPAN17,
SLC25A22, CIZ1, CCAR2, ZNF446, CFAP184, TWNK, PRCC, MEPCE, MTX1, SPHK2, NSMF, C19orf47, TRADD, PAOX, MAP3K10, ATP5MF-PTCD1, KLC2, NCLN, TMED1, GMEB2, TRABD, PRKRIP1, RHOC, UNC45A, CARM1,
TMEM161A, TAF6, KIAA2013, PISD, KPTN, CSNK1D, TBC1D9B, TUT1, RAB1B, ARMC7, ISOC2, POLDIP2, TBC1D10B, FIZ1, SNAPC2, MGAT4B, GAS2L1, FOXO3B, UBTD1, C11orf68, IRAK1, DECR2, TEX264, PPAN, MON1A,
CLASRP, ZNF668, DDX41, PI4KB, EMC6, TSR3, COQ9, KATNB1, TSSK5P, ZC3H3, DNAAF5, AXIN1, LASP1, OGFR, POLRMT, MAIP1, SLC25A38, GNL1, SLC38A12, NAT14, ZNF775, USP21, WDR45B, TMEM259, P4HB,
UNC119, SCRIB, HEXIM2, BSG, TMEM177, INO80E, RGS19, IMPDH1, ZBTB42, CRAT, SRC, FAM50A, MED22, LRRC14, RHOG, SCAMP3, CUEDC2, DBN1, NME4, GNA11, BORCS6, PPP1R12C, FBXW9, GET4, ARHGAP39
